GO term: transferase activity, transferring alkyl or aryl (other than methyl) groups
Species: Caenorhabditis elegans
Database: Gene Ontology annotations
Description: Catalysis of the transfer of an alkyl or aryl (but not methyl) group from one compound (donor) to another (acceptor).
Identifier: GO:0016765
Synonyms: transferase activity, transferring alkyl or aryl groups, other than methyl groups
Parent terms: is a transferase activity
Child terms with annotated genes: cysteine synthase activity (6); glutathione transferase activity (57); methionine adenosyltransferase activity (4); prenyltransferase activity (10); spermidine synthase activity (1); alkylglycerone-phosphate synthase activity (1); corrinoid adenosyltransferase activity (1); tRNA-uridine aminocarboxypropyltransferase activity (1); deoxyhypusine synthase activity (1); tRNA dimethylallyltransferase activity (1); 2-(3-amino-3-carboxypropyl)histidine synthase activity (2); tRNA 4-demethylwyosine alpha-amino-alpha-carboxypropyltransferase activity (1); rRNA small subunit aminocarboxypropyltransferase activity (1)
Aspect: molecular function
Evidence codes: IDA direct assay; IEA electronic annotation; ISS sequence or structural similarity

Genes annotated directly (2):
- agt-1 (Methylated-DNA--protein-cysteine methyltransferase): enables, IDA PMID:11746760
- coq-1 (All trans-polyprenyl-diphosphate synthase PDSS1): enables, ISS PMID:12709403

Genes annotated directly: enables, IEA (5):
- coq-2 (4-hydroxybenzoate polyprenyltransferase, mitochondrial)
- F37B12.3 (ditrans,polycis-polyprenyl diphosphate synthase)
- fdps-1 (Farnesyl pyrophosphate synthase)
- cox-10 (Protoheme IX farnesyltransferase, mitochondrial)
- T01G1.4 (Alkyl transferase)

Further genes annotated to more specific terms (81):
- gst-15 (glutathione transferase)
- gro-1 (C2H2-type domain-containing protein)
- W10C8.4 (GST C-terminal domain-containing protein;Glutathione S-transferase)
- gst-19 (glutathione transferase)
- fnta-1 (Protein farnesyltransferase/geranylgeranyltransferase type-1 subunit alpha)
- gst-2 (Glutathione S-transferase 2)
- gst-1 (Glutathione S-transferase P)
- gsto-3 (GST N-terminal domain-containing protein;Glutathione-dependent dehydroascorbate reductase)
- spds-1 (PABS domain-containing protein)
- gst-17 (glutathione transferase)
- gst-42 (putative maleylacetoacetate isomerase)
- gst-4 (Glutathione S-transferase 4)
- gst-7 (putative glutathione S-transferase 7)
- T07E3.3 (DSBA-like thioredoxin domain-containing protein)
- gst-28 (glutathione transferase)
- gst-18 (glutathione transferase)
- gst-43 (maleylacetoacetate isomerase)
- sams-3 (putative S-adenosylmethionine synthase 3)
- gst-23 (Glutathione S-transferase)
- gst-39 (glutathione transferase)
- sams-5 (putative S-adenosylmethionine synthase 5)
- gst-20 (glutathione transferase)
- gst-38 (glutathione transferase)
- gst-36 (putative glutathione S-transferase gst-36)
- gstk-2 (Glutathione s-transferase kappa 2)
- mmab-1 (Corrinoid adenosyltransferase MMAB)
- gst-3 (Glutathione S-transferase 3)
- gsto-1 (Glutathione transferase omega-1)
- gst-21 (glutathione transferase)
- gst-41 (glutathione transferase)
- gst-44 (Glutathione S-transferase omega)
- cysl-4 (Cysteine synthase)
- Y53G8B.1 (maleylacetoacetate isomerase)
- gst-9 (putative glutathione S-transferase 9)
- fntb-1 (Protein farnesyltransferase subunit beta)
- gst-30 (glutathione transferase)
- gst-12 (glutathione transferase)
- gst-33 (glutathione transferase)
- F56A4.4 (GST N-terminal domain-containing protein)
- gst-37 (glutathione transferase)
- gst-14 (glutathione transferase)
- cysl-2 (Bifunctional L-3-cyanoalanine synthase/cysteine synthase)
- gstk-1 (Glutathione S-transferase kappa 1)
- gst-35 (glutathione transferase)
- F56A4.3 (GST N-terminal domain-containing protein)
- cbs-1 (Cystathionine beta-synthase cbs-1)
- gst-11 (glutathione transferase)
- C02D5.4 (Glutathione S-transferase omega)
- Y53C12A.10 (tRNA-uridine aminocarboxypropyltransferase 1)
- gst-24 (glutathione transferase)
- gst-6 (putative glutathione S-transferase 6)
- cysl-3 (Cysteine synthase 3)
- gst-31 (glutathione transferase)
- gst-16 (glutathione transferase)
- cysl-1 (Cysteine synthase 1)
- sams-4 (putative S-adenosylmethionine synthase 4)
- gst-5 (glutathione transferase;putative glutathione S-transferase 5)
- F59A7.7 (Tryptophan synthase beta chain-like PALP domain-containing protein)
- ggtb-1 (putative geranylgeranyl transferase type-2 subunit beta)
- gsto-2 (putative glutathione transferase omega-2)
- gst-29 (glutathione transferase)
- dph-2 (2-(3-amino-3-carboxypropyl)histidine synthase subunit 2)
- gst-26 (glutathione transferase)
- F55A11.6 (GST C-terminal domain-containing protein)
- gst-25 (Glutathione S-transferase)
- gst-10 (Glutathione S-transferase P 10;glutathione transferase)
- gst-8 (putative glutathione S-transferase 8)
- dhps-1 (Deoxyhypusine synthase)
- gst-13 (glutathione transferase)
- sams-1 (putative S-adenosylmethionine synthase 1)
- M57.2 (Geranylgeranyl transferase type-2 subunit alpha;Protein geranylgeranyltransferase type II)
- gst-22 (glutathione transferase)
- ads-1 (Alkyldihydroxyacetonephosphate synthase)
- gst-34 (glutathione transferase)
- F40F9.10 (tRNA(Phe) (4-demethylwyosine(37)-C(7)) aminocarboxypropyltransferase)
- Y45G12C.3 (GST N-terminal domain-containing protein)
- gst-32 (glutathione transferase)
- gst-27 (glutathione transferase)
- dph-1 (2-(3-amino-3-carboxypropyl)histidine synthase subunit 1)
- F52C12.2 (18S rRNA aminocarboxypropyltransferase)
- gst-40 (Glutathione S-transferase)
